# Cancer of lymph node

Organism: Homo sapiens
Source: DisGeNET, all sources
Class: Neoplastic Process

Score below 0.1, mostly text-mined (7):
- KCNH1 (potassium voltage-gated channel subfamily H member 1)
- MLH1 (mutL homolog 1)
- TP53 (tumor protein p53)
- TWIST1 (twist family bHLH transcription factor 1)
- MALAT1 (metastasis associated lung adenocarcinoma transcript 1)
- HOTAIR (HOX transcript antisense RNA)
- VPS9D1-AS1 (VPS9D1 antisense RNA 1)

UMLS: C0948627
